Organism: Homo sapiens
Source: Harmonizome dataset Allen Brain Atlas Adult Human Brain Tissue Gene Expression Profiles
Set type: tissue
Association: gene-tissue associations by differential expression of gene across tissues
Measurement: gene expression by microarray

High expression (923):
OR2L2, OR5T2, FOSL1, PAX5, DPP4, VSTM5, RTKN2, SKIDA1, CT47B1, PABPN1L, TRPV3, DUS2, SV2A, ZNF654, SLC25A12, AKR1E2, RBSN, ZNF597, KCNT1, GCC2, EVC, DNA2, SPIRE1, OR2AK2, MAST4,
E2F2, AMMECR1, ZNF682, DUSP7, ZBTB21, SSBP3, TFDP1, TCOF1, KCNA2, FERRY3, CHST10, PTGIS, USF2, LOC392196, LOC100294362, TPTE2P6, GOPC, GK, PCDHB10, BAIAP2-DT, FAM13B, PCDHB14, PIK3R1, GSTA5, OLFML1,
RLN2, CLASP2, CYP2C8, DCAF8, DNAJC14, MDN1, ADGRL2, SPC24, OVOL3, PRDM6, DRP2, TSKS, MCF2L2, ANKRD13C, KPLCE, PI4KAP2, EVL, SLC35E1, IP6K1, CYTH3, ITPK1, KRTAP5-2, PPP2R5D, PCDH7, NGRN,
CFHR4, ZNF284, RAD51D, SAMD12, VHLL, SMG1P5, TMOD2, FAM86DP, NUF2, SEPHS2, LYSMD4, CA13, MARS1, SLC38A7, GCNT4, FOXH1, MAGI3, TACC1, IPO7, MRPL44, MKI67, CORO6, IGSF22, AKAP10, KBTBD8,
ACVR1B, IPO5, LOC154761, FOXO3, PCDHB5, RANBP2, N4BP3, NIPAL2, RIOX1, PLAGL1, S1PR3, ANPEP, SUGP2, CUL1, WDR4, RGPD4, NAP1L2, PP12613, TRIM44, HTR1F, RBBP8NL, CCDC7, AGK, HECW1, ATG16L1,
GNB1, TNNI3K, ATP6V0A1, ANKS3, MAP3K13, KIF5C, SULT4A1, ATP2B2, DSCAML1, TADA1, GLRB, SPIN1, ARMC5, FBXO45, ZMYND8, SLC22A11, KIAA0408, SLC44A5, MET, MARCHF6, NFAT5, CHEK2P2, SEC24C, DDI2, ETV6,
PES1, N4BP2L1, FBXO11, LOC494141, ANAPC1P1, PGAM1P8, PREPL, ETV4, STAT4, TRAF6, ZNF37BP, LRRC28, RBM48, STXBP1, RPE, EIF4G3, TRIAP1, FKBP8, CD47, THAP10, ZNF711, DRD4, GRIPAP1, NELFB, ZNF41,
TECTA, LRFN5, OR5M9, REXO4, UBA5, ISLR, OCM2, C1QTNF4, ZFYVE27, EXO1, EMC3-AS1, PPME1, ZNF623, TMEM170B, MAD2L1, GK3, KIF27, RLIG1, RAB11FIP5, RAD51C, XKR9, SCN1B, IQSEC1, ARHGAP11A, FLJ45079,
HECW2, STX1B, KCNA6, TUBGCP5, LRRK2, UPF2, RASGRF1, EIF1AX, PRR14L, SH3BP5L, RBPMS2, WWC2-AS2, BTBD6, STARD13, LOC100129321, ARMCX5, PDIA5, SUGP1, RPH3A, RGS7, IDE, TNNI2, CAMTA2, OPRD1, SPIDR,
KCNB1, KBTBD12, SLC38A11, TNNT3, BTBD8, SLC39A14, RABGAP1, SLC25A51P1, ZNF106, IZUMO2, BRD3, TMEM250, FOCAD, TMPRSS11E, CYP2F1, FAM20B, KIAA0513, DAXX, IGFL4, C22orf31, GRHL2, CCER2, ADRB1, POU6F2, SLBP,
PPP2CA, PFN3, AKAP7, CIMIP5, ZBTB7A, AFAP1-AS1, LINC03124, ZYX, MTCL3, PSG3, MBD3, C1orf174, MDH1B, TDRD1, KDM2A, NPBWR2, LYPD5, OR2L3, EIF5, MIR600HG, TAF5L, LTO1, BRD4, PEBP1, LOC645752,
BRINP1, OXLD1, PTCD2, ZNF780B, GASK1B, OVGP1, LRRN3, CCL1, GALR1, FLJ45513, ANAPC1, PKNOX2, NCALD, CENPBD1P, C9orf152, FAM185A, STS, ENPP5, NAP1L3, BRSK1, UNC13B, GMPPA, MYOZ2, HACE1, RNF157,
LOC401805, TPRXL, ZFYVE9, LOC652276, CEACAM7, LRRK1, HIVEP2, LOC200726, HIVEP1, CCNT1, CRNN, AGO1, SGCG, HIVEP3, RRP12, NPTN, TSPAN13, PPL, ZFP3, DHX33, DDX4, PIK3CA, RCL1, CFAP418, MFHAS1,
PCDHB16, PIP5K1A, NCEH1, ANKFY1, PPFIA2, PPP1R12B, TRIM37, PRKACB, FGFR1OP2, DYNC2H1, DHRS4L2, KNDC1, SCG3, PXYLP1, CDRT15P3, ELAVL4, KCNJ9, MAGEA2, LINC01347, TAS2R13, TTK, SLC25A30, TCHP, CTAGE15, MUM1,
FAM216B, GALNT4, VCX, PPP2R2B, SLC12A5, MRS2, SERTAD4, LEFTY2, KRABD3, KIFC1, ELL2, TMEM86B, CUL5, PPP1R16B, C11orf86, GVINP1, RAD54B, REXO1, STX8, SLC30A4, BCAP29, VSTM2A, SPATA2, JDP2, USP9Y,
EIF2S1, STRADA, BHLHE40, SLC22A10, KRR1, PLEKHM2, RANGAP1, SLC5A6, LIPI, JAK2, LRRC3, SLC6A10P, SLC22A14, RORB, TPTE, SKIL, RAI1, UVRAG, ZBTB4, RHOT1, CAMK1, SLC35E2B, PKP1, PPM1L, QRSL1,
CYP2E1, H2AB1, NAA50, TAF13, POMZP3, FAF1, OR6T1, MICAL1, RBMY1A3P, GMCL1, CEP290, NAGPA, PRH2, MAMDC2, EGR1, NOS1AP, FAM168A, EHD2, LINC00923, CYP3A4, UPK3B, ITGA11, ANKRD27, MRPS30, SNAP91,
PNMA2, IQCE, RRH, TBX15, ZNF513, BCAS4, TBR1, CEP152, RANBP9, ZNF749, LINC01128, LIN54, DYRK1A, LOXHD1, PHYH, CA3, TENM4, STOX2, SIRT5, SEPTIN8, JCAD, TBC1D1, SGIP1, TAF4B, ZC3H7B,
MIA2, POLN, PDIK1L, SPATS2L, SCN8A, POLDIP2, SYN3, IL36A, NXNL1, ZNF367, ZNF346, DNAI2, ERO1A, ANKRD62, NOBOX, BRSK2, EML6, FBLN7, MIDN, LOC440084, CDK14, CRLS1, PTCHD4, KYAT3, YPEL4,
VPS35L, CNNM1, SH3RF2, NNT, ADCY1, APP, DQX1, OR1L4, SMURF1, FOXP1, TMEM131L, DTWD2, LOC100131826, HR, TMEM38A, ARHGAP26, ARHGEF18, CDK10, IL1RAP, BCL10, CHM, RIF1, BCL2L2, HDGFL3, BCL11A,
UCHL5, CS, WNT8A, MIS18BP1, LRRC8C, SMG1P2, TUBGCP4, ATP13A3, DDX3X, FMN1, MEF2A, UBE2D1, OR6X1, FIZ1, AREG, CHGA, PRPF40B, CACNA1C, SYBU, RPUSD1, DUSP8, VPS13A, ITSN1, POLR3A, ORC5,
ZNF785, DDX20, NEGR1, LRRC37A17P, ENTPD4, NLGN2, TRAK1, KIF15, ZSCAN29, PLCXD1, ARMC1, KLHL31, MED21, PGLYRP2, NCOR1, OR1N2, TAF15, HYMAI, GRIP1, ZNF511, GTF3A, PMS2P2, LOC100287497, NKPD1, KIF5A,
LINC00552, NAPEPLD, ZNF731P, CWF19L1, SPTSSB, LRRTM3, RAB1B, MIAT, DUOXA1, CIZ1, MAPK8, PPP2R2C, PNKP, SCN1A, JAKMIP3, FOXP2, SNTG1, CD276, DRC3, ZNF429, MAP2K7, EAF2, POLR1B, ADGRA1, MOK,
YARS1, GFRA2, CANT1, CELSR2, SUDS3, PPP1R3F, SATB1, EHMT2, FETUB, APOC4, TSPYL4, P4HTM, ICA1, GDI1, ACSL6, LINC00324, UBL7, FAM90A1, PSPC1, ZNF408, ZNF385B, ZNF81, ZNF395, ODF2L, LOC100131510,
AMIGO1, TAF11, VPS50, SOST, POMK, ULK4, PCDH11X, MAPK8IP3, DOCK3, ZNF358, TMEM8B, LDB1, PIP5K1C, CLOCK, RNF208, ZKSCAN3, RMC1, ZNF444, FBXO10, DLGAP2, ARHGAP44, ZNF84, CACNA1D, RAB5C, PEX26,
GOLGA8CP, ERO1B, MAP2K5, KDM5D, MECP2, TAS2R10, WDSUB1, SUN3, VTI1A, RAPGEFL1, FTH1P14, RTF1, FOXRED1, MEF2D, SLC22A6, UBP1, SLC25A37, PGR, ATP9A, DTX2P1-UPK3BP1-PMS2P11, NRXN1, YY1P2, TTLL11, IL36B, PHTF2,
ANKRD31, SCAI, NAPA, C4orf50, BMP8A, CD300LD-AS1, SLC6A17, PTPN21, C5orf34, POTEF, ZNF791, SLC29A1, RBBP5, BCOR, RUSC1, MIB1, SOCS2, RAP2A, ASPNAT, NEDD9, UBE2W, OR2G6, SCAMP5, ACSL3, ZNF239,
GART, RAB11FIP2, SHD, DIRAS2, TBCK, HCN1, ROCK2, TRHDE, EFR3A, SCN5A, DPY19L2P4, DPY19L2P2, GPR161, SLITRK3, PTGS1, TCERG1, STXBP5, CEP57L1, DGCR2, NCOA2, PPIAL4A, PAK1, ZER1, PIK3CB, LMTK2,
RAB11FIP3, PMS2P4, NR3C2, HDIP1, NBPF4, WDR19, RAB40C, TOGARAM1, PAPSS2, LMOD3, CPLX1, ZNF417, EHD3, OOEP, RC3H2, CYRIB, TMEM244, TMEM50A, SRPK2, CNTNAP1, ARMCX4, CDH12, ZKSCAN8, PDP2, ADGRL1,
THEMIS, VSNL1, ZMYM2, AVL9, CCAR2, CHFR, HDAC5, FAR2, CHPT1, LINC01102, NRTN, ATG9A, ZBTB40, NELFA, TTC39C, KIR3DL1, LOC100131360, ATG2B, SSX2IP, ABHD17A, LOC100190986, GOLGA8O, SEMA5B, IGF2BP3, KCNMB3,
PPP1CB, OXGR1, PNLDC1, GGA3, NOB1, TASP1, AARS1, FLOT2, CYTH2, ZNF483, CDC42BPB, VPS8, NR2C2, POU6F1, SCYL1, PDP1, MIR31HG, PAIP1, PMS2P5, FCRL2, REP15, DIP2A, MOCS3, DCPH1, KCNH4,
DPY19L2, CSRNP3, ASPDH, RNF6, NDUFC1, C17orf75, CTHRC1, SLC25A36, KCNH1, DLG5, KDM5C, GLS, ACTRT1, MTCP1, MSL1, CYP3A7, TC2N, PELI3, ZNF639, GALK2, NECAB3, LOC646719, CSAD, CDKL1, ODAM,
SPATA22, ZBTB38, LMBRD2, ANKRD20A3P, ZNF135, KLHDC4, DNAAF5, ELMOD3, MAT2B, LINC00205, ABCA4, PRCC, RASD2, STRBP, ZFAND5, TPTE2P3, SEMA7A, LOC646548, PRMT7, PTPRN, PARM1, OLFML2B, SMIM13, PDZD4, TBC1D17,
TUBGCP2, PITRM1, ATRN, BMAL2, GCGR, CRPPA, TMED6, FAM186B, MAP4K2, SPDYA, ZNF674, ARFRP1, OR10P1, ZNF428, ZFR, RPRD2, GLMN, AFG3L2, CAMP, RPRM, PTGR3, SHROOM2, FSTL1, NUAK1, SPG7,
PTPRD, RYR2, SLC24A2, NR2F1, LOC389332, PPP4R2, PCDHB11, TBC1D10B, TAF5, DLGAP1, PLXNA4, H4C11, RND1, IFNGR2, HRH2, CENPVL1, OSBPL10, RHBDL3, MIPOL1, PARGP1, MTMR12, WDR45, PRKAR1B, CTIF, UMODL1-AS1,
TWNK, MSANTD3, YLPM1, HDAC4, HYAL3, NDUFS1, FGD6, GABRG2, TMEM184B, FTCD, FAM3C, DNAJC5G, PNMA1, CPLX2, GBF1, SERPINI1, NT5C3B, LY6D, NOCT, ARAP2, OR52N4, ANGPTL8, FAM194C, RARB, BIN3,
TTC14, TOMM70, SIRAL1, PCSK1, SNHG28, JPH3, CAB39, NAALAD2, MZF1, NCKIPSD, OSMR, VCPIP1, PPP3CB, DDX3Y, ADCY3, PCDHA3, ATP6AP1L, ADCY9, ST6GAL2, RFX8, PJA2, CCDC39, EFCAB3

Low expression (658):
LAX1, ZNF322P1, BCL2L10, PTPN6, LINC01205, C19orf38, TLCD5, CARD16, ZNF271P, FMC1, SLC5A12, FUT7, CDC45, KCNMB1, G6PC3, CFAP68, GCK, FABP1, MANF, LOC646127, TMEM220, C15orf40, WT1-AS, LOC729173, PRM2,
PSTPIP1, STGC3, TAL2, UFD1, TGFB1, TOGARAM2, LYZL1, LOC100287525, ARIH2OS, KDELR3, NEUROG1, LHX8, AIMP2, GPHB5, VCAN, IL23A, ARHGAP45, FOXF1, MYCBP, CD8B, SLC25A47, MGA, LAIR1, LINC00315, ELF1,
RIPK4, ATP8B4, FERMT3, SMTNL2, SFRP4, TMEM231, SBDSP1, PDZK1, SLPI, CDHR2, LINC00852, NUDT13, PLEKHG4, ZFPL1, FBXL13, SF3B6, SRP9, ATP5F1EP2, SOWAHD, NYNRIN, TSPY1, S100A2, SPRR2C, PIP, CLTRN,
H2BC8, DRICH1, BTBD19, ABI3, FLT3LG, FABP5, NLRC4, NLRC5, ZNF137P, NPAP1, ATXN1L, MYMK, FLJ37035, SCRT2, ADRB3, ATP5PDP3, GMNC, SWI5, AGXT, SLC14A2, LOC442517, IPO4, LOC100130938, HELB, SLC4A5,
RAMP2, PIGV, MAP3K19, GGT8P, ARPC3P3, HSPA6, FAM234A, CCT5, TRIM35, SCNM1, FABP4, LHFPL7, ECHDC3, TAGAP, HLA-DOA, RPL17P50, ZC4H2, LOC440570, KCNJ5, GDF15, OR2T33, GPR34, ATRIP, CYSLTR1, MAP4K1,
ETV3, FAR2P1, PMFBP1, ZMYM1, SVOPL, TBX19, HKDC1, CD300C, WFDC3, ZAN, CCL17, SPART-AS1, ETV2, RSPH14, SASH3, ASCC1, SET, HLA-G, PRSS42P, MICALL1, GH2, ACCSL, LY9, CIB3, ZNF764,
RNF222, NKX2-6, FSAF1, MTND4P12, CXCL16, MTHFS, GALNT8, SLC6A5, CSNK1A1L, LCN6, LOC401242, GJB7, ZSCAN22, PPP1R18, MORF4, TGFBI, AK7, ARMH3, CKM, TTLL9, HLA-K, TBCA, TTR, PIH1D2, AGAP2-AS1,
ASB16, UGT1A9, CIMIP2A, C2, KRTAP6-3, MRPL13, ALOX5, EPPK1, ZNF737, TRIP10, KCNK5, FLVCR1-DT, GPR139, AMBN, RPL23AP82, NDUFS5P2, IHH, NDUFB4, TSPO2, SERINC4, KMT5C, TEX15, LTC4S, FAM8A1, TMX1,
SLC39A5, FAM163A, IL4I1, SEC22B, FTMT, NKX2-5, LCP1, GOLT1A, ITGB5, FBRSL1, FCGR1A, TPT1P8, HOXA11, RRAGC, WTIP, NCF1C, CPAMD8, G6PC1, SLC25A28, OR4D2, FRMPD3, MMEL1, LBX2-AS1, HMGB3P27, EPHA1,
ERICH6, INO80B, CASP1, ITIH3, PPP1R13L, PROKR1, LGALS12, LINC02877, GGT2P, LOC100289143, CLEC17A, SLA, CPZ, ACSM1, TMPRSS2, LINC00671, SLC16A11, MCUR1, PLIN4, BCL2A1, ENDOU, C6orf118, MGC70870, FAM167A-AS1, TMEM40,
PNPLA4, SYCE2, LOC100288788, LOC100128416, TTC38, DOK1, DHH, B3GALT4, IGFN1, APOA4, LRRN4CL, CRACR2B, SNRPG, CXCL3, GP1BA, SLC10A3, H2AC7, HMGB1P16, LINC00687, PSMB11, ADAM12, CFAP43, TMEM239, HMCN1, LOC392352,
ARHGAP4, HACD4, TTC7A, MSLNL, CENPM, OR13C5, RBAKDN, KCNE2, FCMR, MORC1, PTCD3, EIF4EBP1, PYCARD, NMUR1, EPS8L1, MUC3B, RGL3, RGS22, ACKR4, PCBP3, SNAI2, ZNF747, OSR1, MYBPH, OR2T1,
VARS1, GSTCD, USP38, CD4, OR11A1, DDX6, TNFRSF13C, ZC3H12A, TAS2R41, RWDD4, COMMD6, SETSIP, RFLNA, C5AR1, POU2F3, RBM22, CYB5R1, LILRB3, HLA-L, SCGB3A2, SLC27A3, FMO2, TCP1P3, EIF3IP1, KRTAP5-10,
LOC644135, C21orf58, LOC124685, HRCT1, CHST9, S100P, CSH1, TPT1P4, FHIP2B, TASL, FCGR3A, RPL24, MYADM, TCEANC, CCT6A2P, NPB, FBXO43, COL18A1, DKFZP434A062, CHRNA5, LAT2, TARS3, RGS18, INTS4, FBXL19-AS1,
ZBTB48, COPS6, LSM7, LOC100131785, VGLL3, SYTL3, DSTNP3, KLK3, CYP2D7, PNO1, NIBAN2, OSR2, TEX44, PCSK9, FOXI3, SLCO6A1, IGSF6, DUBR, COL8A1, EFNA2, ANO7, SLC18A1, TBC1D10C, OR5K3, SOCS3,
LY86, H3C12, IRF1, C3orf22, SOCS6, CATSPER3, ARHGAP22, CDX1, TCEA3, ZNF224, ATP6V0A4, FCER1G, LRRC3B, LINC00847, LRRC63, TMEM150B, OR2AT4, GPR143, CFAP97, HINT2, MRGPRG-AS1, LILRA6, RABL3, NACA4P, TESMIN,
DKC1, CAPS, CATSPERT, SLC34A1, LOC643085, CLDN16, ORMDL2, LINC00334, SLC5A2, AP3S2, OR2W3, ADGRF2P, OR2B2, KRTAP2-1, TMEM256, HDLBP, LRRC47, PHKG1, LOC100132644, OAZ2, EBLN2, CCIN, AGBL2, OAZ3, LPAR5,
ACTMAP, FOLR1, OTOF, KLK15, CYP4F2, LILRB2, LOC286359, MRGPRD, OSM, SYPL2, CR2, STIP1, RPL36AL, SLC35G4, ACOT12, KYNU, PMPCB, PDCD5, CHCHD2P6, WNT11, KRABD5, SYK, PRM3, LOC148709, UQCC3,
BTN2A1, OR51S1, NRROS, S100A11, ALPG, VSIG4, ADORA2A-AS1, HSD17B14, CLEC9A, FBXO15, H3C6, SEC24A, FABP5P3, HLA-DRA, CASP5, SSR4, CCDC187, ZNF688, TLR10, BTF3, LCE3E, WASH7P, PHOX2A, LIMD1, DCDC2B,
HSD17B10, SLX9, TMEM129, FAM43B, PPID, KLHL13, DSCR10, LOC100288560, SSBP1, TIMCCP1, HAND2, LOC649330, CLEC4A, SNRPB2, FOXA3, UBA52, C15orf62, HOXC4, NPW, RPGRIP1, CFAP73, FITM1, C19orf48P, MGMT, TMEM139,
NDUFS5P7, NOTCH3, KRT13, PRSS58, TMEM52, BRD7P3, GPR15, PNP, UBE2NL, GABARAP, ZDHHC6, LOC390282, GAB3, LINC02249, WDR6, PAX1, FRMD8, OR4A47, SRA1, ZNF812P, MAB21L2, IL31, LINC00526, UFSP1, EIF5B,
ST8SIA6, KRTAP10-6, C1QB, PCBD1, OR4C15, HIC1, FPR2, LRG1, LOC393078, ALDH9A1, LINC02913, TMEM45A, HSD11B2, B3GNT5, KIR2DL4, KRTAP20-1, HRH4, GPR32, PTGER4P2-CDK2AP2P2, THTPA, USP27X-DT, ZNF784, HLA-F, HCST, NXF2,
COMT, DNAH17, TRARG1, KRABD1, ESM1, C2orf76, PDIA4, ITM2B, KISS1, SETP10, RAD51B, TMSB15A, GJB5, BNIPL, RPE65, POLR2J4, TMEM252, DDAH2, ZNF517, C1S, CELA2B, TNFAIP8, DIABLO, FLJ11292, DCAKD,
CD1B, OR13A1, H2AC15, CDK4, IL9R, BAZ1B, TSPAN2, TRPV6, KRTAP10-1, LINC00632, CT55, PHGR1, JUP, CD244, MAP1LC3C, CRTC2, NOP56P2, LINC01547, CPLANE2, PRRG2, TMEM120A, BAG2, DLEU1, TSSK3, LINC00663,
IL16, ACTL6A, YIF1B, IFNL2, DNAJC8, OR2A20P, MMP7, SLC22A1, WDR83OS, ZNF599, PDGFRL, CXorf38, GLTPD2, FLJ43681, ITPRIP, ABHD2, TRAPPC2L, TTC36, GLO1, YME1L1, FCRL6, ISCA2, SBF1P1, GBP5, ASCC2,
GRB7, HAVCR2, COX11, ZBTB22, CHRM4, IAPP, IL27, C9orf78, FLJ44635, SPCS2, NAGA, FAM238B, PLA2G12B, STK10, DHX34, CENPU, TTLL3, ARSI, TXNRD3, RTRAF, EEF1A1P32, CCL24, CRYBB3, LOC149351, HNRNPUL1,
LAMTOR2, PTER, NKX6-3, PLOD1, MYL3, MYO1F, ZC3HC1, TFF3

Set: cuneus, right, peristriate
